GO term: vacuolar proton-transporting V-type ATPase complex assembly
Species: Drosophila melanogaster
Database: Gene Ontology annotations
Description: The aggregation, arrangement and bonding together of a vacuolar proton-transporting V-type ATPase complex, proton-transporting two-sector ATPase complex that couples ATP hydrolysis to the transport of protons across the vacuolar membrane.
Identifier: GO:0070072
Parent terms: is a proton-transporting V-type ATPase complex assembly
Aspect: biological process
Evidence codes: IBA biological aspect of ancestor; IEA electronic annotation; IGI genetic interaction

Genes annotated directly (9):
- CG9592 (uncharacterized protein): involved in, IEA
- ATP6AP2 (ATPase H+ transporting accessory protein 2): involved in, IGI with VhaAC45 PMID:29995586
- CG14671 (uncharacterized protein): involved in, IEA
- Rbcn-3A (Rabconnectin-3A): involved in, IBA
- VhaAC45 (Vacuolar H[+] ATPase AC45 accessory subunit): involved in, IGI with ATP6AP2 PMID:29995586
- CG7071 (uncharacterized protein): involved in, IEA
- CG13829 (uncharacterized protein): involved in, IEA; IBA
- CG5969 (uncharacterized protein): involved in, IEA; IBA
- CG42359 (uncharacterized protein): involved in, IEA; IBA
